# Infectious disease of lung

Organism: Homo sapiens
Source: Enrichr library DisGeNET
Set type: genes associated with a disease
Resource: https://www.disgenet.org

Genes (111):
- ABO (ABO, alpha 1-3-N-acetylgalactosaminyltransferase and alpha 1-3-galactosyltransferase)
- ACE2 (angiotensin converting enzyme 2)
- AD14 (Alzheimer disease 14)
- ADA (adenosine deaminase)
- ALL2 (Leukemia, acute lymphoblastic, susceptibility to, 2)
- ALMS1 (ALMS1 centrosome and basal body associated protein)
- ATP7A (ATPase copper transporting alpha)
- BAG1 (BAG cochaperone 1)
- BLNK (B cell linker)
- BPIFA1 (BPI fold containing family A member 1)
- BTK (Bruton tyrosine kinase)
- CALCR (calcitonin receptor)
- CCL1 (C-C motif chemokine ligand 1)
- CD14 (CD14 molecule)
- CD163 (CD163 molecule)
- CD19 (CD19 molecule)
- CD79B (CD79b molecule)
- CFAP410 (cilia and flagella associated protein 410)
- CFTR (CF transmembrane conductance regulator)
- COL11A2 (collagen type XI alpha 2 chain)
- COL2A1 (collagen type II alpha 1 chain)
- COPD (Pulmonary disease, chronic obstructive, severe early-onset)
- CR2 (complement C3d receptor 2)
- CSF1R (colony stimulating factor 1 receptor)
- CSF3 (colony stimulating factor 3)
- CXCL2 (C-X-C motif chemokine ligand 2)
- CXCL8 (C-X-C motif chemokine ligand 8)
- CXCR4 (C-X-C motif chemokine receptor 4)
- CYBA (cytochrome b-245 alpha chain)
- CYBB (cytochrome b-245 beta chain)
- DCN (decorin)
- DDR2 (discoidin domain receptor tyrosine kinase 2)
- DECR1 (2,4-dienoyl-CoA reductase 1)
- DLD (dihydrolipoamide dehydrogenase)
- DPP4 (dipeptidyl peptidase 4)
- DRC4 (dynein regulatory complex subunit 4)
- DYNC1LI1 (dynein cytoplasmic 1 light intermediate chain 1)
- EGFR (epidermal growth factor receptor)
- ELN (elastin)
- FBP1 (fructose-bisphosphatase 1)
- FMO3 (flavin containing dimethylaniline monoxygenase 3)
- GALNS (galactosamine (N-acetyl)-6-sulfatase)
- GAST (gastrin)
- GNPTAB (N-acetylglucosamine-1-phosphate transferase subunits alpha and beta)
- HP (haptoglobin)
- HSPD1 (heat shock protein family D (Hsp60) member 1)
- ICOS (inducible T cell costimulator)
- IGHM (immunoglobulin heavy constant mu)
- IGLL1 (immunoglobulin lambda like polypeptide 1)
- IL10 (interleukin 10)
- IL17A (interleukin 17A)
- IL18 (interleukin 18)
- IL1A (interleukin 1 alpha)
- IL1B (interleukin 1 beta)
- IL23A (interleukin 23 subunit alpha)
- KCNJ6 (potassium inwardly rectifying channel subfamily J member 6)
- LCN2 (lipocalin 2)
- LEP (leptin)
- LGALS3 (galectin 3)
- LIPE (lipase E, hormone sensitive type)
- LYZ (lysozyme)
- MARCO (macrophage receptor with collagenous structure)
- MIR223 (microRNA 223)
- MIR328 (microRNA 328)
- MMP13 (matrix metallopeptidase 13)
- MORF4L1 (mortality factor 4 like 1)
- MVP (major vault protein)
- NBN (nibrin)
- NCF1 (neutrophil cytosolic factor 1)
- NCF2 (neutrophil cytosolic factor 2)
- NFKB2 (nuclear factor kappa B subunit 2)
- NLRP12 (NLR family pyrin domain containing 12)
- NLRP3 (NLR family pyrin domain containing 3)
- NOD2 (nucleotide binding oligomerization domain containing 2)
- NOX4 (NADPH oxidase 4)
- ODAD1 (outer dynein arm docking complex subunit 1)
- ORC6 (origin recognition complex subunit 6)
- OSM (oncostatin M)
- P2RX7 (purinergic receptor P2X 7)
- PAGR1 (PAXIP1 associated glutamate rich protein 1)
- PAOX (polyamine oxidase)
- PEPD (peptidase D)
- PGLYRP3 (peptidoglycan recognition protein 3)
- PGLYRP4 (peptidoglycan recognition protein 4)
- PLG (plasminogen)
- PLOD1 (procollagen-lysine,2-oxoglutarate 5-dioxygenase 1)
- POLA1 (DNA polymerase alpha 1, catalytic subunit)
- PTX3 (pentraxin 3)
- RARB (retinoic acid receptor beta)
- RNU4ATAC (RNA, U4atac small nuclear)
- ROS1 (ROS proto-oncogene 1, receptor tyrosine kinase)
- RTN3 (reticulon 3)
- SAFB (scaffold attachment factor B)
- SERPINA1 (serpin family A member 1)
- SERPINB1 (serpin family B member 1)
- SFTPA1 (surfactant protein A1)
- SFTPA2 (surfactant protein A2)
- SFTPD (surfactant protein D)
- SLC31A1 (solute carrier family 31 member 1)
- SLC9A6 (solute carrier family 9 member A6)
- SMOX (spermine oxidase)
- SOCS1 (suppressor of cytokine signaling 1)
- TLR2 (toll like receptor 2)
- TLR4 (toll like receptor 4)
- TNF (tumor necrosis factor)
- TNFRSF11A (TNF receptor superfamily member 11a)
- TNFRSF13B (TNF receptor superfamily member 13B)
- TNFRSF13C (TNF receptor superfamily member 13C)
- USB1 (U6 snRNA biogenesis phosphodiesterase 1)
- VCAN (versican)
- WDR26 (WD repeat domain 26)
